# KLF4 (KLF transcription factor 4)

Organism: Homo sapiens
Source: TransmiR v3, ChIP-seq

Level 1: binding at a predicted promoter (350):
hsa-let-7a-1, hsa-let-7a-2, hsa-let-7d, hsa-let-7f-1, hsa-mir-100, hsa-mir-101-1, hsa-mir-10392, hsa-mir-10393, hsa-mir-10395, hsa-mir-10396a, hsa-mir-10396b, hsa-mir-10397, hsa-mir-10398, hsa-mir-10400, hsa-mir-10401, hsa-mir-10522, hsa-mir-10523, hsa-mir-10525, hsa-mir-10526, hsa-mir-106b, hsa-mir-11181, hsa-mir-1182, hsa-mir-1200, hsa-mir-12118, hsa-mir-12119,
hsa-mir-12121, hsa-mir-12122, hsa-mir-12127, hsa-mir-12128, hsa-mir-12132, hsa-mir-12133, hsa-mir-12135, hsa-mir-12136, hsa-mir-1225, hsa-mir-1228, hsa-mir-1231, hsa-mir-1233-1, hsa-mir-1234, hsa-mir-1237, hsa-mir-124-2, hsa-mir-124-3, hsa-mir-1243, hsa-mir-1244-1, hsa-mir-1252, hsa-mir-1255a, hsa-mir-125b-1, hsa-mir-1268b, hsa-mir-1272, hsa-mir-1285-2, hsa-mir-1286,
hsa-mir-129-2, hsa-mir-1290, hsa-mir-1302-10, hsa-mir-1302-2, hsa-mir-1302-3, hsa-mir-1302-5, hsa-mir-1302-7, hsa-mir-1302-9, hsa-mir-1306, hsa-mir-130a, hsa-mir-130b, hsa-mir-144, hsa-mir-1470, hsa-mir-151a, hsa-mir-1537, hsa-mir-1538, hsa-mir-181c, hsa-mir-181d, hsa-mir-193b, hsa-mir-195, hsa-mir-197, hsa-mir-1972-1, hsa-mir-1972-2, hsa-mir-200a, hsa-mir-200b,
hsa-mir-202, hsa-mir-203b, hsa-mir-21, hsa-mir-2116, hsa-mir-219a-1, hsa-mir-22, hsa-mir-2278, hsa-mir-2467, hsa-mir-25, hsa-mir-2681, hsa-mir-2682, hsa-mir-2909, hsa-mir-301a, hsa-mir-301b, hsa-mir-3065, hsa-mir-3085, hsa-mir-3122, hsa-mir-3128, hsa-mir-3134, hsa-mir-3138, hsa-mir-3148, hsa-mir-3159, hsa-mir-3163, hsa-mir-3166, hsa-mir-3170,
hsa-mir-3180-1, hsa-mir-3180-2, hsa-mir-3180-3, hsa-mir-3180-5, hsa-mir-3185, hsa-mir-3188, hsa-mir-3192, hsa-mir-3196, hsa-mir-3199-2, hsa-mir-320e, hsa-mir-330, hsa-mir-335, hsa-mir-337, hsa-mir-339, hsa-mir-33b, hsa-mir-342, hsa-mir-345, hsa-mir-3529, hsa-mir-3610, hsa-mir-3614, hsa-mir-3618, hsa-mir-3619, hsa-mir-3646, hsa-mir-3648-1, hsa-mir-3648-2,
hsa-mir-3649, hsa-mir-3650, hsa-mir-3654, hsa-mir-365a, hsa-mir-3661, hsa-mir-3671, hsa-mir-3680-2, hsa-mir-3688-2, hsa-mir-3714, hsa-mir-378d-2, hsa-mir-378h, hsa-mir-3919, hsa-mir-3927, hsa-mir-3929, hsa-mir-3934, hsa-mir-3939, hsa-mir-3941, hsa-mir-3943, hsa-mir-3978, hsa-mir-4256, hsa-mir-4259, hsa-mir-4263, hsa-mir-4276, hsa-mir-4277, hsa-mir-429,
hsa-mir-4296, hsa-mir-4304, hsa-mir-4308, hsa-mir-4313, hsa-mir-4314, hsa-mir-4319, hsa-mir-4322, hsa-mir-4422, hsa-mir-4440, hsa-mir-4441, hsa-mir-4442, hsa-mir-4444-1, hsa-mir-4449, hsa-mir-4464, hsa-mir-4473, hsa-mir-4474, hsa-mir-4477a, hsa-mir-4483, hsa-mir-4486, hsa-mir-4503, hsa-mir-4505, hsa-mir-4506, hsa-mir-4514, hsa-mir-4515, hsa-mir-4516,
hsa-mir-4519, hsa-mir-451a, hsa-mir-4522, hsa-mir-4523, hsa-mir-4526, hsa-mir-454, hsa-mir-4632, hsa-mir-4638, hsa-mir-4641, hsa-mir-4644, hsa-mir-4645, hsa-mir-4647, hsa-mir-4656, hsa-mir-4658, hsa-mir-4660, hsa-mir-4661, hsa-mir-4666a, hsa-mir-4669, hsa-mir-4672, hsa-mir-4677, hsa-mir-4690, hsa-mir-4695, hsa-mir-4698, hsa-mir-4705, hsa-mir-4708,
hsa-mir-4726, hsa-mir-4732, hsa-mir-4734, hsa-mir-4737, hsa-mir-4757, hsa-mir-4783, hsa-mir-4784, hsa-mir-4787, hsa-mir-4794, hsa-mir-4802, hsa-mir-4803, hsa-mir-497, hsa-mir-499b, hsa-mir-5002, hsa-mir-5004, hsa-mir-5087, hsa-mir-517c, hsa-mir-5188, hsa-mir-518a-2, hsa-mir-5190, hsa-mir-5191, hsa-mir-5194, hsa-mir-519a-1, hsa-mir-520h, hsa-mir-521-1,
hsa-mir-522, hsa-mir-548am, hsa-mir-548bb, hsa-mir-548d-2, hsa-mir-548f-3, hsa-mir-548t, hsa-mir-548u, hsa-mir-548v, hsa-mir-551b, hsa-mir-5584, hsa-mir-5585, hsa-mir-563, hsa-mir-564, hsa-mir-568, hsa-mir-5680, hsa-mir-5684, hsa-mir-5690, hsa-mir-570, hsa-mir-5700, hsa-mir-5703, hsa-mir-5704, hsa-mir-5705, hsa-mir-5707, hsa-mir-577, hsa-mir-5787,
hsa-mir-582, hsa-mir-591, hsa-mir-596, hsa-mir-597, hsa-mir-603, hsa-mir-605, hsa-mir-606, hsa-mir-607, hsa-mir-6076, hsa-mir-608, hsa-mir-6083, hsa-mir-6089-1, hsa-mir-6090, hsa-mir-613, hsa-mir-6131, hsa-mir-629, hsa-mir-634, hsa-mir-636, hsa-mir-642b, hsa-mir-643, hsa-mir-644a, hsa-mir-6510, hsa-mir-6511a-2, hsa-mir-6512, hsa-mir-6516,
hsa-mir-652, hsa-mir-6529, hsa-mir-661, hsa-mir-662, hsa-mir-663a, hsa-mir-665, hsa-mir-670, hsa-mir-6724-1, hsa-mir-6724-2, hsa-mir-6724-3, hsa-mir-6724-4, hsa-mir-6730, hsa-mir-6736, hsa-mir-6745, hsa-mir-6747, hsa-mir-6756, hsa-mir-6770-2, hsa-mir-6772, hsa-mir-6773, hsa-mir-6777, hsa-mir-6779, hsa-mir-6787, hsa-mir-6788, hsa-mir-6796, hsa-mir-6807,
hsa-mir-6810, hsa-mir-6833, hsa-mir-6835, hsa-mir-6842, hsa-mir-6846, hsa-mir-6849, hsa-mir-6859-2, hsa-mir-6862-2, hsa-mir-6864, hsa-mir-6865, hsa-mir-6867, hsa-mir-6871, hsa-mir-6874, hsa-mir-6875, hsa-mir-6883, hsa-mir-6886, hsa-mir-6889, hsa-mir-6891, hsa-mir-7-1, hsa-mir-7109, hsa-mir-711, hsa-mir-7112, hsa-mir-7114, hsa-mir-762, hsa-mir-769,
hsa-mir-7706, hsa-mir-7844, hsa-mir-7846, hsa-mir-7848, hsa-mir-8057, hsa-mir-8059, hsa-mir-8065, hsa-mir-8066, hsa-mir-8070, hsa-mir-8071-1, hsa-mir-8075, hsa-mir-8078, hsa-mir-8079, hsa-mir-8082, hsa-mir-8085, hsa-mir-8089, hsa-mir-9-3, hsa-mir-92b, hsa-mir-93, hsa-mir-935, hsa-mir-939, hsa-mir-9898, hsa-mir-9899, hsa-mir-9903, hsa-mir-9986

Level 2: binding at a promoter supported by high-throughput data (333):
hsa-let-7a-3, hsa-let-7b, hsa-let-7c, hsa-mir-103a-1, hsa-mir-103a-2, hsa-mir-1181, hsa-mir-1183, hsa-mir-1203, hsa-mir-1227, hsa-mir-1236, hsa-mir-1238, hsa-mir-1248, hsa-mir-1249, hsa-mir-1253, hsa-mir-1255b-2, hsa-mir-125b-2, hsa-mir-126, hsa-mir-1266, hsa-mir-1273d, hsa-mir-1278, hsa-mir-1281, hsa-mir-1282, hsa-mir-1285-1, hsa-mir-1289-1, hsa-mir-1292,
hsa-mir-1294, hsa-mir-1296, hsa-mir-1303, hsa-mir-1322, hsa-mir-1343, hsa-mir-135b, hsa-mir-138-1, hsa-mir-139, hsa-mir-140, hsa-mir-141, hsa-mir-148a, hsa-mir-149, hsa-mir-150, hsa-mir-153-2, hsa-mir-1825, hsa-mir-186, hsa-mir-190a, hsa-mir-1910, hsa-mir-1913, hsa-mir-1914, hsa-mir-193a, hsa-mir-196a-1, hsa-mir-198, hsa-mir-199b, hsa-mir-200c,
hsa-mir-203a, hsa-mir-210, hsa-mir-218-2, hsa-mir-2276, hsa-mir-23b, hsa-mir-24-1, hsa-mir-26a-1, hsa-mir-26a-2, hsa-mir-26b, hsa-mir-27b, hsa-mir-28, hsa-mir-2861, hsa-mir-29b-2, hsa-mir-29c, hsa-mir-3064, hsa-mir-30b, hsa-mir-30d, hsa-mir-31, hsa-mir-3116-1, hsa-mir-3127, hsa-mir-3131, hsa-mir-3132, hsa-mir-3133, hsa-mir-3137, hsa-mir-3139,
hsa-mir-3140, hsa-mir-3150a, hsa-mir-3151, hsa-mir-3154, hsa-mir-3155a, hsa-mir-3157, hsa-mir-3165, hsa-mir-3177, hsa-mir-3181, hsa-mir-3183, hsa-mir-3194, hsa-mir-3197, hsa-mir-32, hsa-mir-320a, hsa-mir-324, hsa-mir-326, hsa-mir-33a, hsa-mir-340, hsa-mir-3605, hsa-mir-3616, hsa-mir-365b, hsa-mir-3662, hsa-mir-3667, hsa-mir-3677, hsa-mir-3680-1,
hsa-mir-3684, hsa-mir-3691, hsa-mir-378e, hsa-mir-3907, hsa-mir-3917, hsa-mir-3944, hsa-mir-3960, hsa-mir-3973, hsa-mir-4295, hsa-mir-4301, hsa-mir-4306, hsa-mir-4310, hsa-mir-4315-1, hsa-mir-4317, hsa-mir-4323, hsa-mir-4326, hsa-mir-4329, hsa-mir-4424, hsa-mir-4427, hsa-mir-4434, hsa-mir-4448, hsa-mir-4453, hsa-mir-4457, hsa-mir-4467, hsa-mir-4469,
hsa-mir-4470, hsa-mir-4479, hsa-mir-4485, hsa-mir-449a, hsa-mir-449b, hsa-mir-449c, hsa-mir-4504, hsa-mir-4511, hsa-mir-4520-1, hsa-mir-4525, hsa-mir-4633, hsa-mir-4636, hsa-mir-4637, hsa-mir-4639, hsa-mir-4640, hsa-mir-4651, hsa-mir-4653, hsa-mir-4657, hsa-mir-4668, hsa-mir-4671, hsa-mir-4676, hsa-mir-4680, hsa-mir-4687, hsa-mir-4700, hsa-mir-4701,
hsa-mir-4706, hsa-mir-4709, hsa-mir-4713, hsa-mir-4714, hsa-mir-4715, hsa-mir-4723, hsa-mir-4724, hsa-mir-4725, hsa-mir-4729, hsa-mir-4730, hsa-mir-4731, hsa-mir-4733, hsa-mir-4745, hsa-mir-4755, hsa-mir-4756, hsa-mir-4761, hsa-mir-4763, hsa-mir-4768, hsa-mir-4769, hsa-mir-4774, hsa-mir-4775, hsa-mir-4779, hsa-mir-4786, hsa-mir-4793, hsa-mir-4796,
hsa-mir-4797, hsa-mir-4799, hsa-mir-486-1, hsa-mir-4999, hsa-mir-499a, hsa-mir-5000, hsa-mir-5001, hsa-mir-5003, hsa-mir-5008, hsa-mir-5009, hsa-mir-5047, hsa-mir-5090, hsa-mir-5094, hsa-mir-5096, hsa-mir-5187, hsa-mir-5192, hsa-mir-548al, hsa-mir-548aq, hsa-mir-548ar, hsa-mir-548aw, hsa-mir-548d-1, hsa-mir-548e, hsa-mir-548h-3, hsa-mir-548j, hsa-mir-548n,
hsa-mir-548o-2, hsa-mir-548s, hsa-mir-550a-2, hsa-mir-551a, hsa-mir-554, hsa-mir-566, hsa-mir-567, hsa-mir-5682, hsa-mir-5691, hsa-mir-5692b, hsa-mir-5695, hsa-mir-5697, hsa-mir-574, hsa-mir-576, hsa-mir-584, hsa-mir-585, hsa-mir-586, hsa-mir-588, hsa-mir-593, hsa-mir-595, hsa-mir-598, hsa-mir-601, hsa-mir-6079, hsa-mir-6081, hsa-mir-612,
hsa-mir-6124, hsa-mir-6125, hsa-mir-614, hsa-mir-6165, hsa-mir-621, hsa-mir-624, hsa-mir-628, hsa-mir-630, hsa-mir-632, hsa-mir-635, hsa-mir-640, hsa-mir-641, hsa-mir-647, hsa-mir-648, hsa-mir-6502, hsa-mir-6504, hsa-mir-6511a-1, hsa-mir-6511b-1, hsa-mir-6513, hsa-mir-6514, hsa-mir-6717, hsa-mir-6719, hsa-mir-6721, hsa-mir-6733, hsa-mir-6740,
hsa-mir-6748, hsa-mir-6754, hsa-mir-6759, hsa-mir-676, hsa-mir-6763, hsa-mir-6766, hsa-mir-6767, hsa-mir-6770-1, hsa-mir-6770-3, hsa-mir-6771, hsa-mir-6775, hsa-mir-6776, hsa-mir-6780a, hsa-mir-6780b, hsa-mir-6781, hsa-mir-6786, hsa-mir-6789, hsa-mir-6795, hsa-mir-6797, hsa-mir-6799, hsa-mir-6802, hsa-mir-6803, hsa-mir-6804, hsa-mir-6805, hsa-mir-6806,
hsa-mir-6816, hsa-mir-6819, hsa-mir-6823, hsa-mir-6827, hsa-mir-6829, hsa-mir-6830, hsa-mir-6831, hsa-mir-6832, hsa-mir-6836, hsa-mir-6837, hsa-mir-6838, hsa-mir-6840, hsa-mir-6844, hsa-mir-6845, hsa-mir-6850, hsa-mir-6852, hsa-mir-6853, hsa-mir-6854, hsa-mir-6859-1, hsa-mir-6859-3, hsa-mir-6861, hsa-mir-6866, hsa-mir-6868, hsa-mir-6869, hsa-mir-6872,
hsa-mir-6876, hsa-mir-6877, hsa-mir-6881, hsa-mir-6887, hsa-mir-6892, hsa-mir-6894, hsa-mir-6895, hsa-mir-7107, hsa-mir-7150, hsa-mir-7152, hsa-mir-7159, hsa-mir-7161, hsa-mir-760, hsa-mir-765, hsa-mir-7705, hsa-mir-7853, hsa-mir-7854, hsa-mir-7855, hsa-mir-7974, hsa-mir-8064, hsa-mir-885, hsa-mir-887, hsa-mir-921, hsa-mir-922, hsa-mir-937,
hsa-mir-940, hsa-mir-941-1, hsa-mir-941-2, hsa-mir-941-3, hsa-mir-941-4, hsa-mir-941-5, hsa-mir-95, hsa-mir-99a
